hsa-miR-1539
Homo sapiens, Harmonizome dataset TargetScan Predicted Nonconserved microRNA Targets

microRNA 1539. microRNAs (miRNAs) are short (20-24 nt) non-coding RNAs that are involved in post-transcriptional regulation of gene expression in multicellular organisms by affecting both the stability and translation of mRNAs. miRNAs are transcribed by RNA polymerase II as part of capped and polyadenylated primary transcripts (pri-miRNAs) that can be either protein-coding or non-coding. The primary transcript is cleaved by the Drosha ribonuclease III enzyme to produce an approximately 70-nt stem-loop precursor miRNA (pre-miRNA), which is further cleaved by the cytoplasmic Dicer ribonuclease to generate the mature miRNA and antisense miRNA star (miRNA*) products. The mature miRNA is incorporated into a RNA-induced silencing complex (RISC), which recognizes target mRNAs through imperfect base pairing with the miRNA and most commonly results in translational inhibition or destabilization of the target mRNA. The RefSeq represents the predicted microRNA stem-loop. [provided by RefSeq, Sep 2009] (NCBI Entrez Gene Database, 100302257)

Link: http://www.targetscan.org/cgi-bin/targetscan/vert_70/targetscan.cgi?mirg=hsa-miR-1539
Set type: microRNA
Association: target gene-microRNA associations predicted using nonconserved miRNA seed sequences
Measurement: association by computational motif search

Genes (109):
- PACSIN2 (protein kinase C and casein kinase substrate in neurons 2)
- CYB5A (cytochrome b5 type A)
- LIME1 (Lck interacting transmembrane adaptor 1)
- TRIM6 (tripartite motif containing 6)
- DRAP1 (DR1 associated protein 1)
- ZCWPW1 (zinc finger CW-type and PWWP domain containing 1)
- NPDC1 (neural proliferation, differentiation and control 1)
- F12 (coagulation factor XII)
- GRHL3 (grainyhead like transcription factor 3)
- COPS9 (COP9 signalosome subunit 9)
- SCNN1G (sodium channel epithelial 1 subunit gamma)
- MED10 (mediator complex subunit 10)
- LAT2 (linker for activation of T cells family member 2)
- SLC66A1 (solute carrier family 66 member 1)
- NSUN5 (NOP2/Sun RNA methyltransferase 5)
- DLGAP2 (DLG associated protein 2)
- ABCA4 (ATP binding cassette subfamily A member 4)
- ANK1 (ankyrin 1)
- ISL1 (ISL LIM homeobox 1)
- FCGR3A (Fc gamma receptor IIIa)
- DVL3 (dishevelled segment polarity protein 3)
- CCDC85B (coiled-coil domain containing 85B)
- IPO9 (importin 9)
- COL2A1 (collagen type II alpha 1 chain)
- FCGR3B (Fc gamma receptor IIIb)
- NSUN7 (NOP2/Sun RNA methyltransferase family member 7)
- FAM90A1 (family with sequence similarity 90 member A1)
- TTPA (alpha tocopherol transfer protein)
- KLHDC8B (kelch domain containing 8B)
- SPACA7 (sperm acrosome associated 7)
- CACNA1D (calcium voltage-gated channel subunit alpha1 D)
- FAM90A7 (family with sequence similarity 90 member A7)
- SLC26A1 (solute carrier family 26 member 1)
- NEURL4 (neuralized E3 ubiquitin protein ligase 4)
- LRRC56 (leucine rich repeat containing 56)
- NCK2 (NCK adaptor protein 2)
- CERK (ceramide kinase)
- SPTBN2 (spectrin beta, non-erythrocytic 2)
- C1QTNF8 (C1q and TNF related 8)
- KBTBD11 (kelch repeat and BTB domain containing 11)
- OLIG2 (oligodendrocyte transcription factor 2)
- CIDEC (cell death inducing DFFA like effector c)
- SEMA3B (semaphorin 3B)
- BCR (BCR activator of RhoGEF and GTPase)
- AGAP1 (ArfGAP with GTPase domain, ankyrin repeat and PH domain 1)
- GRIK5 (glutamate ionotropic receptor kainate type subunit 5)
- LOC728392
- KDM8 (lysine demethylase 8 (putative))
- DNM2 (dynamin 2)
- SPATA2L (spermatogenesis associated 2 like)
- OSBPL5 (oxysterol binding protein like 5)
- PDP2 (pyruvate dehydrogenase phosphatase catalytic subunit 2)
- TRIM8 (tripartite motif containing 8)
- KDM2A (lysine demethylase 2A)
- FAM228A (family with sequence similarity 228 member A)
- THBD (thrombomodulin)
- GOSR2 (golgi SNAP receptor complex member 2)
- VPS39 (VPS39 subunit of HOPS complex)
- MMP19 (matrix metallopeptidase 19)
- PRCD (photoreceptor disc component)
- FAM234B (family with sequence similarity 234 member B)
- RASGEF1A (RasGEF domain family member 1A)
- TECPR2 (tectonin beta-propeller repeat containing 2)
- GJA4 (gap junction protein alpha 4)
- RPUSD4 (RNA pseudouridine synthase D4)
- GPR155 (G protein-coupled receptor 155)
- CHD6 (chromodomain helicase DNA binding protein 6)
- POGK (pogo transposable element derived with KRAB domain)
- CLCN6 (Cl-/H+ antiporter 6)
- KASH5 (KASH domain containing 5)
- GNAO1 (G protein subunit alpha o1)
- APBB1IP (amyloid beta precursor protein binding family B member 1 interacting protein)
- CNRIP1 (cannabinoid receptor interacting protein 1)
- DNAJB13 (DnaJ heat shock protein family (Hsp40) member B13)
- CPEB1 (cytoplasmic polyadenylation element binding protein 1)
- IFNK (interferon kappa)
- LINC01205 (long independently transcribed non-coding RNA 1205)
- BCKDHA (branched chain keto acid dehydrogenase E1 subunit alpha)
- ENTREP2 (endosomal transmembrane epsin interactor 2)
- UBE2H (ubiquitin conjugating enzyme E2 H)
- MCCD1 (mitochondrial coiled-coil domain 1)
- CARD10 (caspase recruitment domain family member 10)
- B3GLCT (beta 3-glucosyltransferase)
- DNAJC5 (DnaJ heat shock protein family (Hsp40) member C5)
- EN1 (engrailed homeobox 1)
- NCOR2 (nuclear receptor corepressor 2)
- ADAMTS4 (ADAM metallopeptidase with thrombospondin type 1 motif 4)
- FAM180B (family with sequence similarity 180 member B)
- TENT4B (terminal nucleotidyltransferase 4B)
- ICE1 (interactor of little elongation complex ELL subunit 1)
- CLDN4 (claudin 4)
- LRFN2 (leucine rich repeat and fibronectin type III domain containing 2)
- LINC01565 (long independently transcribed non-coding RNA 1565)
- RRAD (RRAD, Ras related glycolysis inhibitor and calcium channel regulator)
- NTSR2 (neurotensin receptor 2)
- C10orf62 (chromosome 10 open reading frame 62)
- SACK1F (scaffolding CK1 anchoring protein F)
- CHST5 (carbohydrate sulfotransferase 5)
- PYCR1 (pyrroline-5-carboxylate reductase 1)
- VAMP3 (vesicle associated membrane protein 3)
- SNPH (syntaphilin)
- OSBPL7 (oxysterol binding protein like 7)
- SYT15 (synaptotagmin 15)
- ZNF346 (zinc finger protein 346)
- RHD (Rh blood group D antigen)
- ZBTB45 (zinc finger and BTB domain containing 45)
- ELF3 (E74 like ETS transcription factor 3)
- RER1 (retention in endoplasmic reticulum sorting receptor 1)
- MUC4 (mucin 4, cell surface associated)
